Organism: Xenopus laevis
Source: Gene Ontology annotations
Aspect: biological process
Evidence codes: IDA direct assay; IEA electronic annotation; ISS sequence or structural similarity

Genes annotated directly (7):
- rnf146.L (ring finger protein 146 L homeolog): acts upstream of or within, IEA
- ube2t.S (ubiquitin conjugating enzyme E2T S homeolog): acts upstream of or within, ISS
- birc7.S (baculoviral IAP repeat containing 7 S homeolog): acts upstream of or within, IDA PMID:17008917
- rnf138.S (ring finger protein 138 S homeolog): acts upstream of or within, IDA PMID:16714285
- sh3rf1.S (SH3 domain containing ring finger 1 S homeolog): acts upstream of or within, ISS
- marchf5.L (membrane associated ring-CH-type finger 5 L homeolog): acts upstream of or within, ISS
- rnf146.S (ring finger protein 146 S homeolog): acts upstream of or within, ISS; IEA

GO term: protein autoubiquitination
The ubiquitination by a protein of one or more of its own amino acid residues, or residues on an identical protein. Ubiquitination occurs on the lysine residue by formation of an isopeptide crosslink.
Identifier: GO:0051865
Synonyms: protein auto-ubiquitination; protein auto-ubiquitinylation; protein autoubiquitinylation; protein self-ubiquitination; protein self-ubiquitinylation
Parent terms: is a protein ubiquitination
